Nitric Oxide Signaling Pathway
Homo sapiens, SMPDB, Enrichment Map gene sets

Identifier: SMP0063777

Genes (12):
ALDH2 CALM1 DLG4 GRIN1 GRIN2A GRIN3A ITPR1 NOS1 PPP3CA PRKACB PRKCA XDH
